# negative regulation of lipid transport

Organism: Canis lupus familiaris
Source: Gene Ontology annotations
Aspect: biological process
Evidence codes: IEA electronic annotation

Any process that stops, prevents, or reduces the frequency, rate or extent of the directed movement of lipids into, out of or within a cell, or between cells, by means of some agent such as a transporter or pore.

Genes annotated directly (2):
- ITGAV (integrin subunit alpha V): involved in, IEA
- NR1H2 (nuclear receptor subfamily 1 group H member 2): involved in, IEA

Further genes annotated to more specific terms (9):
- KCNK9 (potassium two pore domain channel subfamily K member 9)
- CRY2 (cryptochrome circadian regulator 2)
- APOC2 (apolipoprotein C2)
- EGF (epidermal growth factor)
- APOC1 (apolipoprotein C1)
- IRS2 (insulin receptor substrate 2)
- CRY1 (cryptochrome circadian regulator 1)
- THBS1 (thrombospondin 1)
- APOA2 (apolipoprotein A2)

Identifier: GO:0032369
Synonyms: down regulation of lipid transport; down-regulation of lipid transport; downregulation of lipid transport
Parent terms: is a regulation of lipid transport; is a negative regulation of transport; is a negative regulation of lipid localization
Regulates: negatively regulates lipid transport
Child terms with annotated genes: negative regulation of sterol transport (4); negative regulation of fatty acid transport (2); negative regulation of steroid hormone secretion (3)
